microRNA set: substantia nigra development (GO:0021762)
Species: Homo sapiens
Database: miEAA, GO Annotations indirect mature

microRNAs (1025):
hsa-let-7a-2-3p, hsa-let-7a-5p, hsa-let-7b-5p, hsa-let-7c-3p, hsa-let-7c-5p, hsa-let-7d-5p, hsa-let-7e-5p, hsa-let-7f-5p, hsa-let-7g-3p, hsa-let-7g-5p, hsa-let-7i-3p, hsa-let-7i-5p, hsa-miR-1-3p, hsa-miR-100-5p, hsa-miR-101-3p, hsa-miR-103a-3p, hsa-miR-106a-3p, hsa-miR-106a-5p, hsa-miR-106b-5p, hsa-miR-107, hsa-miR-10a-5p, hsa-miR-10b-3p, hsa-miR-1180-3p, hsa-miR-1180-5p, hsa-miR-1193,
hsa-miR-1200, hsa-miR-1207-3p, hsa-miR-1207-5p, hsa-miR-1208, hsa-miR-122-5p, hsa-miR-1227-3p, hsa-miR-1227-5p, hsa-miR-1228-5p, hsa-miR-122b-3p, hsa-miR-122b-5p, hsa-miR-1233-5p, hsa-miR-1234-3p, hsa-miR-1237-3p, hsa-miR-1237-5p, hsa-miR-124-3p, hsa-miR-124-5p, hsa-miR-1245b-3p, hsa-miR-1245b-5p, hsa-miR-1246, hsa-miR-1249-5p, hsa-miR-1250-3p, hsa-miR-1252-3p, hsa-miR-1253, hsa-miR-1255a, hsa-miR-1255b-5p,
hsa-miR-125a-3p, hsa-miR-126-5p, hsa-miR-1260b, hsa-miR-1261, hsa-miR-1264, hsa-miR-1265, hsa-miR-1266-3p, hsa-miR-1266-5p, hsa-miR-1267, hsa-miR-127-5p, hsa-miR-1270, hsa-miR-1273h-5p, hsa-miR-1275, hsa-miR-1276, hsa-miR-1277-5p, hsa-miR-1279, hsa-miR-128-1-5p, hsa-miR-128-2-5p, hsa-miR-128-3p, hsa-miR-1285-3p, hsa-miR-1285-5p, hsa-miR-1287-5p, hsa-miR-1289, hsa-miR-129-5p, hsa-miR-1290,
hsa-miR-1291, hsa-miR-1295a, hsa-miR-1301-3p, hsa-miR-1302, hsa-miR-1303, hsa-miR-1304-3p, hsa-miR-1304-5p, hsa-miR-1305, hsa-miR-1307-3p, hsa-miR-130a-3p, hsa-miR-130b-3p, hsa-miR-130b-5p, hsa-miR-132-3p, hsa-miR-1321, hsa-miR-1324, hsa-miR-133a-3p, hsa-miR-133a-5p, hsa-miR-133b, hsa-miR-1343-3p, hsa-miR-135a-5p, hsa-miR-135b-5p, hsa-miR-136-5p, hsa-miR-137-3p, hsa-miR-138-5p, hsa-miR-140-5p,
hsa-miR-141-3p, hsa-miR-142-3p, hsa-miR-142-5p, hsa-miR-143-3p, hsa-miR-143-5p, hsa-miR-145-5p, hsa-miR-1468-3p, hsa-miR-146a-5p, hsa-miR-146b-5p, hsa-miR-147a, hsa-miR-149-3p, hsa-miR-149-5p, hsa-miR-151a-3p, hsa-miR-152-5p, hsa-miR-153-5p, hsa-miR-155-5p, hsa-miR-1587, hsa-miR-15a-5p, hsa-miR-15b-5p, hsa-miR-16-2-3p, hsa-miR-16-5p, hsa-miR-17-5p, hsa-miR-181a-2-3p, hsa-miR-181a-5p, hsa-miR-181c-5p,
hsa-miR-182-3p, hsa-miR-182-5p, hsa-miR-1827, hsa-miR-185-5p, hsa-miR-186-3p, hsa-miR-186-5p, hsa-miR-18b-3p, hsa-miR-1909-3p, hsa-miR-1909-5p, hsa-miR-190a-3p, hsa-miR-191-3p, hsa-miR-191-5p, hsa-miR-1910-5p, hsa-miR-1911-5p, hsa-miR-1914-3p, hsa-miR-1915-5p, hsa-miR-192-3p, hsa-miR-192-5p, hsa-miR-193b-3p, hsa-miR-194-3p, hsa-miR-195-3p, hsa-miR-195-5p, hsa-miR-196a-3p, hsa-miR-196a-5p, hsa-miR-196b-5p,
hsa-miR-197-3p, hsa-miR-1972, hsa-miR-198, hsa-miR-199a-5p, hsa-miR-19a-3p, hsa-miR-19a-5p, hsa-miR-19b-1-5p, hsa-miR-19b-2-5p, hsa-miR-19b-3p, hsa-miR-200a-3p, hsa-miR-200b-3p, hsa-miR-200b-5p, hsa-miR-200c-3p, hsa-miR-200c-5p, hsa-miR-202-3p, hsa-miR-203a-3p, hsa-miR-203a-5p, hsa-miR-203b-3p, hsa-miR-204-5p, hsa-miR-205-5p, hsa-miR-2053, hsa-miR-2054, hsa-miR-206, hsa-miR-20a-3p, hsa-miR-20a-5p,
hsa-miR-20b-5p, hsa-miR-21-3p, hsa-miR-21-5p, hsa-miR-211-3p, hsa-miR-211-5p, hsa-miR-2113, hsa-miR-2114-5p, hsa-miR-212-5p, hsa-miR-214-3p, hsa-miR-214-5p, hsa-miR-215-5p, hsa-miR-216a-3p, hsa-miR-216a-5p, hsa-miR-218-5p, hsa-miR-22-5p, hsa-miR-221-3p, hsa-miR-222-3p, hsa-miR-223-5p, hsa-miR-224-5p, hsa-miR-2278, hsa-miR-2392, hsa-miR-24-3p, hsa-miR-2467-3p, hsa-miR-26a-5p, hsa-miR-26b-5p,
hsa-miR-27a-3p, hsa-miR-27b-3p, hsa-miR-296-3p, hsa-miR-297, hsa-miR-29a-3p, hsa-miR-29b-1-5p, hsa-miR-29b-2-5p, hsa-miR-29b-3p, hsa-miR-29c-3p, hsa-miR-301a-3p, hsa-miR-301a-5p, hsa-miR-301b-3p, hsa-miR-301b-5p, hsa-miR-302a-3p, hsa-miR-302a-5p, hsa-miR-302b-3p, hsa-miR-302c-3p, hsa-miR-302c-5p, hsa-miR-302d-3p, hsa-miR-302e, hsa-miR-30a-3p, hsa-miR-30a-5p, hsa-miR-30b-3p, hsa-miR-30c-1-3p, hsa-miR-30c-2-3p,
hsa-miR-30c-5p, hsa-miR-30d-3p, hsa-miR-30e-3p, hsa-miR-31-3p, hsa-miR-31-5p, hsa-miR-3121-3p, hsa-miR-3123, hsa-miR-3125, hsa-miR-3127-3p, hsa-miR-3127-5p, hsa-miR-3128, hsa-miR-3130-5p, hsa-miR-3133, hsa-miR-3135b, hsa-miR-3136-3p, hsa-miR-3136-5p, hsa-miR-3142, hsa-miR-3146, hsa-miR-3148, hsa-miR-3150b-3p, hsa-miR-3152-3p, hsa-miR-3153, hsa-miR-3157-3p, hsa-miR-3158-5p, hsa-miR-3160-3p,
hsa-miR-3163, hsa-miR-3167, hsa-miR-3173-3p, hsa-miR-3175, hsa-miR-3176, hsa-miR-3179, hsa-miR-3183, hsa-miR-3184-3p, hsa-miR-3184-5p, hsa-miR-3185, hsa-miR-3187-3p, hsa-miR-3187-5p, hsa-miR-3189-3p, hsa-miR-3198, hsa-miR-32-3p, hsa-miR-32-5p, hsa-miR-3202, hsa-miR-320a-3p, hsa-miR-320b, hsa-miR-320c, hsa-miR-320d, hsa-miR-323a-5p, hsa-miR-324-5p, hsa-miR-326, hsa-miR-328-3p,
hsa-miR-329-3p, hsa-miR-329-5p, hsa-miR-330-3p, hsa-miR-331-3p, hsa-miR-331-5p, hsa-miR-335-3p, hsa-miR-335-5p, hsa-miR-338-3p, hsa-miR-33a-3p, hsa-miR-33a-5p, hsa-miR-33b-5p, hsa-miR-340-5p, hsa-miR-342-3p, hsa-miR-345-5p, hsa-miR-346, hsa-miR-34b-3p, hsa-miR-3529-3p, hsa-miR-3529-5p, hsa-miR-3605-5p, hsa-miR-3606-3p, hsa-miR-361-3p, hsa-miR-3611, hsa-miR-3612, hsa-miR-3613-3p, hsa-miR-3616-3p,
hsa-miR-3616-5p, hsa-miR-3617-5p, hsa-miR-362-3p, hsa-miR-3620-3p, hsa-miR-3620-5p, hsa-miR-3622b-5p, hsa-miR-3646, hsa-miR-3657, hsa-miR-3659, hsa-miR-365a-3p, hsa-miR-365b-3p, hsa-miR-3662, hsa-miR-3665, hsa-miR-3666, hsa-miR-3667-3p, hsa-miR-367-5p, hsa-miR-3678-3p, hsa-miR-3680-3p, hsa-miR-3681-3p, hsa-miR-3688-3p, hsa-miR-3689a-3p, hsa-miR-3689b-3p, hsa-miR-3689c, hsa-miR-3689d, hsa-miR-369-3p,
hsa-miR-3691-3p, hsa-miR-3692-3p, hsa-miR-372-3p, hsa-miR-373-3p, hsa-miR-374a-5p, hsa-miR-374b-3p, hsa-miR-374b-5p, hsa-miR-374c-5p, hsa-miR-375-3p, hsa-miR-376a-3p, hsa-miR-376b-3p, hsa-miR-377-5p, hsa-miR-378a-3p, hsa-miR-378a-5p, hsa-miR-378g, hsa-miR-379-5p, hsa-miR-382-3p, hsa-miR-382-5p, hsa-miR-384, hsa-miR-3912-3p, hsa-miR-3914, hsa-miR-3916, hsa-miR-3918, hsa-miR-3924, hsa-miR-3925-5p,
hsa-miR-3927-3p, hsa-miR-3929, hsa-miR-3934-5p, hsa-miR-3936, hsa-miR-3941, hsa-miR-3942-3p, hsa-miR-3973, hsa-miR-3976, hsa-miR-3977, hsa-miR-3978, hsa-miR-409-3p, hsa-miR-412-3p, hsa-miR-423-3p, hsa-miR-423-5p, hsa-miR-424-5p, hsa-miR-425-5p, hsa-miR-4253, hsa-miR-4260, hsa-miR-4264, hsa-miR-4266, hsa-miR-4267, hsa-miR-4268, hsa-miR-4270, hsa-miR-4271, hsa-miR-4276,
hsa-miR-4280, hsa-miR-4282, hsa-miR-4283, hsa-miR-4284, hsa-miR-4289, hsa-miR-4294, hsa-miR-4295, hsa-miR-4298, hsa-miR-4302, hsa-miR-4304, hsa-miR-4306, hsa-miR-4309, hsa-miR-4310, hsa-miR-4311, hsa-miR-432-3p, hsa-miR-4324, hsa-miR-4328, hsa-miR-433-3p, hsa-miR-4418, hsa-miR-4423-5p, hsa-miR-4424, hsa-miR-4426, hsa-miR-4428, hsa-miR-4429, hsa-miR-4433b-3p,
hsa-miR-4436b-5p, hsa-miR-4439, hsa-miR-4441, hsa-miR-4445-5p, hsa-miR-4446-3p, hsa-miR-4451, hsa-miR-4453, hsa-miR-4455, hsa-miR-4456, hsa-miR-4458, hsa-miR-4464, hsa-miR-4468, hsa-miR-4474-3p, hsa-miR-4477a, hsa-miR-4478, hsa-miR-4480, hsa-miR-4482-5p, hsa-miR-4484, hsa-miR-4488, hsa-miR-4490, hsa-miR-4492, hsa-miR-4495, hsa-miR-4496, hsa-miR-4498, hsa-miR-4500,
hsa-miR-4505, hsa-miR-450a-2-3p, hsa-miR-450b-5p, hsa-miR-4510, hsa-miR-4514, hsa-miR-4517, hsa-miR-4518, hsa-miR-4519, hsa-miR-4520-2-3p, hsa-miR-4520-3p, hsa-miR-4524a-5p, hsa-miR-4524b-5p, hsa-miR-4525, hsa-miR-4529-5p, hsa-miR-4530, hsa-miR-4533, hsa-miR-4534, hsa-miR-4538, hsa-miR-454-3p, hsa-miR-4540, hsa-miR-455-3p, hsa-miR-4635, hsa-miR-4638-5p, hsa-miR-4639-5p, hsa-miR-4640-5p,
hsa-miR-4643, hsa-miR-4644, hsa-miR-4647, hsa-miR-4648, hsa-miR-4649-5p, hsa-miR-4650-3p, hsa-miR-4650-5p, hsa-miR-4656, hsa-miR-4659a-3p, hsa-miR-4659b-3p, hsa-miR-4661-3p, hsa-miR-4662a-3p, hsa-miR-4662a-5p, hsa-miR-4662b, hsa-miR-4665-5p, hsa-miR-4666b, hsa-miR-4668-5p, hsa-miR-4669, hsa-miR-4671-3p, hsa-miR-4675, hsa-miR-4678, hsa-miR-4683, hsa-miR-4685-5p, hsa-miR-4687-3p, hsa-miR-4688,
hsa-miR-4689, hsa-miR-4690-5p, hsa-miR-4691-3p, hsa-miR-4692, hsa-miR-4693-3p, hsa-miR-4694-5p, hsa-miR-4695-5p, hsa-miR-4696, hsa-miR-4697-5p, hsa-miR-4698, hsa-miR-4699-3p, hsa-miR-4699-5p, hsa-miR-4701-5p, hsa-miR-4705, hsa-miR-4707-5p, hsa-miR-4708-5p, hsa-miR-4709-3p, hsa-miR-4710, hsa-miR-4711-3p, hsa-miR-4711-5p, hsa-miR-4712-3p, hsa-miR-4713-5p, hsa-miR-4717-3p, hsa-miR-4719, hsa-miR-4721,
hsa-miR-4722-5p, hsa-miR-4723-3p, hsa-miR-4723-5p, hsa-miR-4725-3p, hsa-miR-4725-5p, hsa-miR-4726-3p, hsa-miR-4726-5p, hsa-miR-4728-5p, hsa-miR-4729, hsa-miR-4733-3p, hsa-miR-4736, hsa-miR-4739, hsa-miR-4741, hsa-miR-4742-3p, hsa-miR-4748, hsa-miR-4753-3p, hsa-miR-4753-5p, hsa-miR-4755-5p, hsa-miR-4756-5p, hsa-miR-4760-3p, hsa-miR-4762-3p, hsa-miR-4762-5p, hsa-miR-4763-3p, hsa-miR-4764-3p, hsa-miR-4765,
hsa-miR-4768-5p, hsa-miR-4770, hsa-miR-4772-3p, hsa-miR-4773, hsa-miR-4774-5p, hsa-miR-4775, hsa-miR-4777-5p, hsa-miR-4779, hsa-miR-4783-5p, hsa-miR-4784, hsa-miR-4786-3p, hsa-miR-4786-5p, hsa-miR-4789-3p, hsa-miR-4790-3p, hsa-miR-4793-3p, hsa-miR-4793-5p, hsa-miR-4795-5p, hsa-miR-4797-3p, hsa-miR-4802-3p, hsa-miR-483-3p, hsa-miR-483-5p, hsa-miR-484, hsa-miR-485-5p, hsa-miR-486-3p, hsa-miR-486-5p,
hsa-miR-488-5p, hsa-miR-490-3p, hsa-miR-490-5p, hsa-miR-493-3p, hsa-miR-493-5p, hsa-miR-494-3p, hsa-miR-495-3p, hsa-miR-495-5p, hsa-miR-497-5p, hsa-miR-499b-5p, hsa-miR-5001-3p, hsa-miR-5001-5p, hsa-miR-5002-5p, hsa-miR-5004-3p, hsa-miR-5004-5p, hsa-miR-5006-3p, hsa-miR-5007-3p, hsa-miR-5010-3p, hsa-miR-5010-5p, hsa-miR-5011-3p, hsa-miR-5011-5p, hsa-miR-502-5p, hsa-miR-503-5p, hsa-miR-504-3p, hsa-miR-504-5p,
hsa-miR-506-3p, hsa-miR-507, hsa-miR-508-5p, hsa-miR-5087, hsa-miR-5088-3p, hsa-miR-5088-5p, hsa-miR-509-3-5p, hsa-miR-509-5p, hsa-miR-510-3p, hsa-miR-510-5p, hsa-miR-5100, hsa-miR-511-3p, hsa-miR-513a-3p, hsa-miR-513a-5p, hsa-miR-513c-3p, hsa-miR-514a-5p, hsa-miR-515-5p, hsa-miR-5186, hsa-miR-5187-5p, hsa-miR-5189-5p, hsa-miR-518d-5p, hsa-miR-518e-5p, hsa-miR-518f-5p, hsa-miR-5190, hsa-miR-5192,
hsa-miR-5194, hsa-miR-5195-3p, hsa-miR-5197-3p, hsa-miR-519a-3p, hsa-miR-519a-5p, hsa-miR-519b-3p, hsa-miR-519b-5p, hsa-miR-519c-3p, hsa-miR-519c-5p, hsa-miR-519d-3p, hsa-miR-519e-5p, hsa-miR-520a-3p, hsa-miR-520b-3p, hsa-miR-520c-3p, hsa-miR-520c-5p, hsa-miR-520d-3p, hsa-miR-520e-3p, hsa-miR-520g-3p, hsa-miR-520g-5p, hsa-miR-520h, hsa-miR-522-5p, hsa-miR-523-5p, hsa-miR-524-3p, hsa-miR-525-3p, hsa-miR-526a-5p,
hsa-miR-526b-3p, hsa-miR-526b-5p, hsa-miR-539-5p, hsa-miR-541-3p, hsa-miR-542-5p, hsa-miR-544a, hsa-miR-544b, hsa-miR-545-3p, hsa-miR-548a-3p, hsa-miR-548a-5p, hsa-miR-548aa, hsa-miR-548ab, hsa-miR-548ac, hsa-miR-548ad-5p, hsa-miR-548ae-3p, hsa-miR-548ae-5p, hsa-miR-548ag, hsa-miR-548ah-3p, hsa-miR-548ai, hsa-miR-548aj-3p, hsa-miR-548aj-5p, hsa-miR-548ak, hsa-miR-548am-3p, hsa-miR-548am-5p, hsa-miR-548an,
hsa-miR-548ap-3p, hsa-miR-548ap-5p, hsa-miR-548aq-3p, hsa-miR-548aq-5p, hsa-miR-548ar-3p, hsa-miR-548ar-5p, hsa-miR-548as-3p, hsa-miR-548as-5p, hsa-miR-548at-3p, hsa-miR-548at-5p, hsa-miR-548au-5p, hsa-miR-548av-5p, hsa-miR-548aw, hsa-miR-548ay-3p, hsa-miR-548ay-5p, hsa-miR-548az-3p, hsa-miR-548az-5p, hsa-miR-548b-3p, hsa-miR-548b-5p, hsa-miR-548ba, hsa-miR-548bb-3p, hsa-miR-548bb-5p, hsa-miR-548c-3p, hsa-miR-548c-5p, hsa-miR-548d-3p,
hsa-miR-548d-5p, hsa-miR-548e-3p, hsa-miR-548f-3p, hsa-miR-548f-5p, hsa-miR-548g-5p, hsa-miR-548h-3p, hsa-miR-548h-5p, hsa-miR-548i, hsa-miR-548j-3p, hsa-miR-548j-5p, hsa-miR-548k, hsa-miR-548l, hsa-miR-548n, hsa-miR-548o-5p, hsa-miR-548t-3p, hsa-miR-548t-5p, hsa-miR-548w, hsa-miR-548x-3p, hsa-miR-548x-5p, hsa-miR-548y, hsa-miR-548z, hsa-miR-550a-3p, hsa-miR-550b-2-5p, hsa-miR-551a, hsa-miR-552-3p,
hsa-miR-554, hsa-miR-557, hsa-miR-5572, hsa-miR-5579-5p, hsa-miR-5580-3p, hsa-miR-5581-3p, hsa-miR-5582-3p, hsa-miR-5582-5p, hsa-miR-5583-3p, hsa-miR-5586-3p, hsa-miR-5586-5p, hsa-miR-5588-3p, hsa-miR-5589-3p, hsa-miR-5589-5p, hsa-miR-559, hsa-miR-5590-3p, hsa-miR-5590-5p, hsa-miR-5591-3p, hsa-miR-561-3p, hsa-miR-562, hsa-miR-564, hsa-miR-567, hsa-miR-5680, hsa-miR-5681a, hsa-miR-5682,
hsa-miR-5688, hsa-miR-569, hsa-miR-5692a, hsa-miR-5692b, hsa-miR-5692c, hsa-miR-5693, hsa-miR-5695, hsa-miR-5696, hsa-miR-5698, hsa-miR-570-3p, hsa-miR-570-5p, hsa-miR-5700, hsa-miR-5702, hsa-miR-571, hsa-miR-573, hsa-miR-576-3p, hsa-miR-577, hsa-miR-578, hsa-miR-5787, hsa-miR-579-3p, hsa-miR-580-3p, hsa-miR-583, hsa-miR-584-5p, hsa-miR-585-5p, hsa-miR-586,
hsa-miR-589-3p, hsa-miR-592, hsa-miR-595, hsa-miR-597-3p, hsa-miR-597-5p, hsa-miR-598-3p, hsa-miR-599, hsa-miR-602, hsa-miR-603, hsa-miR-605-5p, hsa-miR-607, hsa-miR-6077, hsa-miR-6079, hsa-miR-608, hsa-miR-6086, hsa-miR-6088, hsa-miR-609, hsa-miR-612, hsa-miR-6124, hsa-miR-6127, hsa-miR-6129, hsa-miR-613, hsa-miR-6130, hsa-miR-6131, hsa-miR-6133,
hsa-miR-6134, hsa-miR-615-3p, hsa-miR-6165, hsa-miR-618, hsa-miR-619-3p, hsa-miR-620, hsa-miR-621, hsa-miR-622, hsa-miR-623, hsa-miR-625-5p, hsa-miR-626, hsa-miR-627-3p, hsa-miR-627-5p, hsa-miR-628-5p, hsa-miR-629-3p, hsa-miR-633, hsa-miR-634, hsa-miR-635, hsa-miR-640, hsa-miR-641, hsa-miR-644a, hsa-miR-648, hsa-miR-6499-3p, hsa-miR-650, hsa-miR-6501-5p,
hsa-miR-6505-5p, hsa-miR-6507-3p, hsa-miR-6508-3p, hsa-miR-6509-3p, hsa-miR-6509-5p, hsa-miR-651-3p, hsa-miR-651-5p, hsa-miR-6510-3p, hsa-miR-6510-5p, hsa-miR-6512-3p, hsa-miR-6514-3p, hsa-miR-6514-5p, hsa-miR-6516-5p, hsa-miR-653-5p, hsa-miR-654-5p, hsa-miR-655-3p, hsa-miR-659-3p, hsa-miR-660-5p, hsa-miR-661, hsa-miR-664a-3p, hsa-miR-664b-3p, hsa-miR-665, hsa-miR-668-3p, hsa-miR-671-5p, hsa-miR-6720-5p,
hsa-miR-6721-5p, hsa-miR-6722-3p, hsa-miR-6727-5p, hsa-miR-6728-5p, hsa-miR-6729-5p, hsa-miR-6731-5p, hsa-miR-6733-3p, hsa-miR-6733-5p, hsa-miR-6734-3p, hsa-miR-6734-5p, hsa-miR-6738-3p, hsa-miR-6738-5p, hsa-miR-6739-5p, hsa-miR-6740-5p, hsa-miR-6741-3p, hsa-miR-6742-3p, hsa-miR-6743-5p, hsa-miR-675-3p, hsa-miR-6751-5p, hsa-miR-6753-3p, hsa-miR-6754-5p, hsa-miR-6756-3p, hsa-miR-6757-3p, hsa-miR-6758-5p, hsa-miR-6760-3p,
hsa-miR-6762-5p, hsa-miR-6764-3p, hsa-miR-6765-5p, hsa-miR-6768-3p, hsa-miR-6769a-5p, hsa-miR-6769b-3p, hsa-miR-6769b-5p, hsa-miR-6771-3p, hsa-miR-6772-5p, hsa-miR-6774-5p, hsa-miR-6775-3p, hsa-miR-6776-5p, hsa-miR-6777-5p, hsa-miR-6778-3p, hsa-miR-6778-5p, hsa-miR-6779-5p, hsa-miR-6780a-5p, hsa-miR-6780b-5p, hsa-miR-6783-3p, hsa-miR-6783-5p, hsa-miR-6785-5p, hsa-miR-6788-5p, hsa-miR-6790-3p, hsa-miR-6791-3p, hsa-miR-6792-5p,
hsa-miR-6793-3p, hsa-miR-6795-3p, hsa-miR-6795-5p, hsa-miR-6796-3p, hsa-miR-6797-5p, hsa-miR-6798-5p, hsa-miR-6799-5p, hsa-miR-6800-3p, hsa-miR-6803-5p, hsa-miR-6805-5p, hsa-miR-6806-5p, hsa-miR-6807-5p, hsa-miR-6808-5p, hsa-miR-6811-3p, hsa-miR-6816-3p, hsa-miR-6817-3p, hsa-miR-6818-5p, hsa-miR-6821-3p, hsa-miR-6824-3p, hsa-miR-6825-5p, hsa-miR-6826-3p, hsa-miR-6829-3p, hsa-miR-6829-5p, hsa-miR-6831-5p, hsa-miR-6832-3p,
hsa-miR-6833-3p, hsa-miR-6836-3p, hsa-miR-6837-5p, hsa-miR-6838-3p, hsa-miR-6838-5p, hsa-miR-6841-3p, hsa-miR-6844, hsa-miR-6845-3p, hsa-miR-6845-5p, hsa-miR-6846-5p, hsa-miR-6847-3p, hsa-miR-6847-5p, hsa-miR-6848-5p, hsa-miR-6849-3p, hsa-miR-6851-5p, hsa-miR-6852-5p, hsa-miR-6856-5p, hsa-miR-6858-5p, hsa-miR-6859-5p, hsa-miR-6860, hsa-miR-6862-5p, hsa-miR-6864-5p, hsa-miR-6865-3p, hsa-miR-6867-3p, hsa-miR-6867-5p,
hsa-miR-6870-3p, hsa-miR-6870-5p, hsa-miR-6871-3p, hsa-miR-6872-3p, hsa-miR-6873-3p, hsa-miR-6873-5p, hsa-miR-6876-3p, hsa-miR-6877-5p, hsa-miR-6878-5p, hsa-miR-6880-5p, hsa-miR-6881-3p, hsa-miR-6881-5p, hsa-miR-6882-5p, hsa-miR-6883-5p, hsa-miR-6884-5p, hsa-miR-6887-3p, hsa-miR-6887-5p, hsa-miR-6888-5p, hsa-miR-6889-5p, hsa-miR-6890-3p, hsa-miR-6891-5p, hsa-miR-6893-5p, hsa-miR-6894-5p, hsa-miR-6895-3p, hsa-miR-7-1-3p,
hsa-miR-7-2-3p, hsa-miR-7-5p, hsa-miR-7106-5p, hsa-miR-7107-3p, hsa-miR-7107-5p, hsa-miR-7109-5p, hsa-miR-7110-3p, hsa-miR-7111-5p, hsa-miR-7112-3p, hsa-miR-7113-5p, hsa-miR-7114-3p, hsa-miR-7151-3p, hsa-miR-7151-5p, hsa-miR-7154-3p, hsa-miR-7155-3p, hsa-miR-7157-5p, hsa-miR-7158-3p, hsa-miR-7160-5p, hsa-miR-744-3p, hsa-miR-744-5p, hsa-miR-7515, hsa-miR-762, hsa-miR-764, hsa-miR-765, hsa-miR-766-3p,
hsa-miR-769-5p, hsa-miR-7702, hsa-miR-7703, hsa-miR-7847-3p, hsa-miR-7850-5p, hsa-miR-7851-3p, hsa-miR-7855-5p, hsa-miR-7856-5p, hsa-miR-7976, hsa-miR-7977, hsa-miR-8054, hsa-miR-8055, hsa-miR-8057, hsa-miR-8063, hsa-miR-8065, hsa-miR-8068, hsa-miR-8081, hsa-miR-8082, hsa-miR-8085, hsa-miR-8089, hsa-miR-8485, hsa-miR-874-3p, hsa-miR-876-3p, hsa-miR-876-5p, hsa-miR-877-3p,
hsa-miR-877-5p, hsa-miR-885-5p, hsa-miR-887-5p, hsa-miR-890, hsa-miR-891a-3p, hsa-miR-891b, hsa-miR-9-3p, hsa-miR-922, hsa-miR-924, hsa-miR-92a-2-5p, hsa-miR-92a-3p, hsa-miR-92b-3p, hsa-miR-93-3p, hsa-miR-93-5p, hsa-miR-935, hsa-miR-937-5p, hsa-miR-939-3p, hsa-miR-940, hsa-miR-942-5p, hsa-miR-943, hsa-miR-9500, hsa-miR-98-5p, hsa-miR-99a-3p, hsa-miR-99a-5p, hsa-miR-99b-3p
